myometrium
Homo sapiens, TISSUES (Jensen lab), knowledge channel; confidence from 1 to 5

The smooth muscle coat of the uterus, which forms the main mass of the organ.

Identifier: BTO:0000907
Parent terms: is a smooth muscle; part of uterus
Aspect: BrendaTissueOBO

Genes annotated directly: confidence 4, UniProtKB-RC (10):
ATF2, GNAO1, KCNMA1, KCNMB1, KCNN2, KCNN4, MAFF, RYR1, RYR2, RYR3
